Organism: Macaca mulatta
Source: Gene Ontology annotations
Aspect: biological process
Evidence codes: IEA electronic annotation

Genes annotated directly (1):
- CNBP (CCHC-type zinc finger nucleic acid binding protein): involved in, IEA

GO term: G-quadruplex DNA formation
A DNA metabolic process that results in the formation of G-quadruplex DNA structures, in which groups of four guanines adopt a flat, cyclic Hoogsteen hydrogen-bonding arrangement known as a guanine tetrad or G-quartet. The stacking of several layers of G-quartets forms G-quadruplexes, in which one or more DNA single strands are assembled in parallel and/or antiparallel, with interactions that can be either intra- or intermolecular in nature.
Identifier: GO:0071919
Synonyms: G quadruplex DNA formation; G quartet DNA formation; G-quartet DNA formation
Parent terms: is a DNA metabolic process
